Gene list: PULSE PRESSURE X ALCOHOL CONSUMPTION (LIGHT VS HEAVY) INTERACTION (2DF TEST)
Species: Homo sapiens
Database: Enrichr library GWAS Catalog 2025
Set type: genes mapped to variants associated with a trait
Resource: https://www.ebi.ac.uk/gwas

Genes (11):
AS3MT, ULK4, NPR3, POC1B, LSP1, PRAG1, ATP2B1, PIK3CG, TRAK1, TACC2, CCDC71L
